Zfp874a (zinc finger protein 874a)
Mus musculus, DoRothEA, low-confidence levels D and E

Confidence scale: A (highest, curated) to E (lowest, predicted from motifs or co-expression)

Confidence E, positive mode of regulation (142):
- 5730455P16Rik (RIKEN cDNA 5730455P16 gene)
- Aasdh (aminoadipate-semialdehyde dehydrogenase)
- Abhd10 (abhydrolase domain containing 10)
- Akap3 (A kinase anchor protein 3)
- Arv1 (ARV1 homolog, fatty acid homeostasis modulator)
- Asf1a (anti-silencing function 1A histone chaperone)
- Atf7ip (activating transcription factor 7 interacting protein)
- Bbs10 (Bardet-Biedl syndrome 10)
- Bkgd (beta-keto-L-gulonate decarboxylase)
- Brox (BRO1 domain and CAAX motif containing)
- C2cd5 (C2 calcium-dependent domain containing 5)
- Carf (calcium response factor)
- Casp8ap2 (caspase 8 associated protein 2)
- Cbr4 (carbonyl reductase 4)
- Cep192 (centrosomal protein 192)
- Cetn3 (centrin 3)
- Crot (carnitine O-octanoyltransferase)
- Cxxc4 (CXXC finger 4)
- Dbt (dihydrolipoamide branched chain transacylase E2)
- Dema1 (DPM1 ER membrane anchor 1)
- Dhfr (dihydrofolate reductase)
- Dis3l (DIS3 like exosome 3'-5' exoribonuclease)
- Dpy19l4 (dpy-19 like 4)
- Dus4l (dihydrouridine synthase 4 like)
- Dusp19 (dual specificity phosphatase 19)
- Efcab11 (EF-hand calcium binding domain 11)
- Efcab7 (EF-hand calcium binding domain 7)
- Ehhadh (enoyl-Coenzyme A, hydratase/3-hydroxyacyl Coenzyme A dehydrogenase)
- Eri2 (exoribonuclease 2)
- Erlin2 (ER lipid raft associated 2)
- Ermard (ER membrane associated RNA degradation)
- Ermardl2 (ER membrane associated RNA degradation like 2)
- Etfbkmt (electron transfer flavoprotein beta subunit lysine methyltransferase)
- Fam47e (family with sequence similarity 47, member E)
- Gopc (golgi associated PDZ and coiled-coil motif containing)
- Haus3 (HAUS augmin-like complex, subunit 3)
- Hdhd2 (haloacid dehalogenase-like hydrolase domain containing 2)
- Hfe (homeostatic iron regulator)
- Ift70a1 (intraflagellar transport 70A1)
- Ift70a2 (intraflagellar transport 70A2)
- Ift70b (intraflagellar transport 70B)
- Igf1r (insulin-like growth factor I receptor)
- Impact (impact, RWD domain protein)
- Ipp (IAP promoted placental gene)
- Irak1bp1 (interleukin-1 receptor-associated kinase 1 binding protein 1)
- Isca2 (iron-sulfur cluster assembly 2)
- Kbtbd6 (kelch repeat and BTB (POZ) domain containing 6)
- Kbtbd7 (kelch repeat and BTB (POZ) domain containing 7)
- Kdm4a (lysine (K)-specific demethylase 4A)
- Krcc1 (lysine-rich coiled-coil 1)
- Krit1 (KRIT1, ankyrin repeat containing)
- L2hgdh (L-2-hydroxyglutarate dehydrogenase)
- Lancl1 (LanC (bacterial lantibiotic synthetase component C)-like 1)
- Lhx4 (LIM homeobox protein 4)
- Lias (lipoic acid synthetase)
- Lyrm7 (LYR motif containing 7)
- Map10 (microtubule-associated protein 10)
- Mapkapk2 (MAP kinase-activated protein kinase 2)
- Mblac2 (metallo-beta-lactamase domain containing 2)
- Mettl15 (methyltransferase like 15)
- Mppe1 (metallophosphoesterase 1)
- Mrps14 (mitochondrial ribosomal protein S14)
- Msh2 (mutS homolog 2)
- Mtnap1 (mitochondrial nucleoid associated protein 1)
- Mtres1 (mitochondrial transcription rescue factor 1)
- Napepld (N-acyl phosphatidylethanolamine phospholipase D)
- Nicn1 (nicolin 1)
- Ntpcr (nucleoside-triphosphatase, cancer-related)
- Nubpl (nucleotide binding protein-like)
- Nudt12 (nudix hydrolase 12)
- Nudt13 (nudix hydrolase 13)
- Nudt6 (nudix hydrolase 6)
- Nvl (nuclear VCP-like)
- Orc4 (origin recognition complex, subunit 4)
- Osgepl1 (O-sialoglycoprotein endopeptidase-like 1)
- Pcbd2 (pterin 4 alpha carbinolamine dehydratase/dimerization cofactor of hepatocyte nuclear factor 1 alpha (TCF1) 2)
- Pex12 (peroxisomal biogenesis factor 12)
- Pigv (phosphatidylinositol glycan anchor biosynthesis, class V)
- Pla2g12a (phospholipase A2, group XIIA)
- Primpol (primase and polymerase (DNA-directed))
- Ptcd2 (pentatricopeptide repeat domain 2)
- Pter (phosphotriesterase related)
- Ptgr3 (prostaglandin reductase 3)
- Pxmp4 (peroxisomal membrane protein 4)
- Rmi1 (RecQ mediated genome instability 1)
- Rnf170 (ring finger protein 170)
- Rnf180 (ring finger protein 180)
- Rpap2 (RNA polymerase II associated protein 2)
- Rsph3a (radial spoke 3A homolog (Chlamydomonas))
- Rsph3b (radial spoke 3B homolog (Chlamydomonas))
- Sall2 (spalt like transcription factor 2)
- Scrn3 (secernin 3)
- Senp8 (SUMO peptidase family member, NEDD8 specific)
- Setdb2 (SET domain, bifurcated 2)
- Sirt5 (sirtuin 5)
- Skida1 (SKI/DACH domain containing 1)
- Slc12a6 (solute carrier family 12, member 6)
- Slc24a1 (solute carrier family 24 (sodium/potassium/calcium exchanger), member 1)
- Slc35e3 (solute carrier family 35, member E3)
- Slx4ip (SLX4 interacting protein)
- Smarca2 (SWI/SNF related BAF chromatin remodeling complex subunit ATPase 2)
- Smc2 (structural maintenance of chromosomes 2)
- Spg11 (SPG11, spatacsin vesicle trafficking associated)
- Synj2bp (synaptojanin 2 binding protein)
- Tceanc2 (transcription elongation factor A (SII) N-terminal and central domain containing 2)
- Tfcp2 (transcription factor CP2)
- Thnsl1 (threonine synthase-like 1 (bacterial))
- Tmem144 (transmembrane protein 144)
- Tmem232 (transmembrane protein 232)
- Tnrc6b (trinucleotide repeat containing 6b)
- Togaram1 (TOG array regulator of axonemal microtubules 1)
- Triqk (triple QxxK/R motif containing)
- Trmt1l (tRNA methyltransferase 1 like)
- Usf3 (upstream transcription factor family member 3)
- Usp51 (ubiquitin specific protease 51)
- Vps50 (VPS50 EARP/GARPII complex subunit)
- Vps52 (VPS52 GARP complex subunit)
- Wdr31 (WD repeat domain 31)
- Wdr5b (WD repeat domain 5B)
- Yipf4 (Yip1 domain family, member 4)
- Zbtb14 (zinc finger and BTB domain containing 14)
- Zfp14 (zinc finger protein 14)
- Zfp30 (zinc finger protein 30)
- Zfp420 (zinc finger protein 420)
- Zfp457 (zinc finger protein 457)
- Zfp59 (zinc finger protein 59)
- Zfp595 (zinc finger protein 595)
- Zfp60 (zinc finger protein 60)
- Zfp606 (zinc finger protein 606)
- Zfp607a (zinc finger protein 607A)
- Zfp607b (zinc finger protein 607B)
- Zfp62 (zinc finger protein 62)
- Zfp623 (zinc finger protein 623)
- Zfp626 (zinc finger protein 626)
- Zfp738 (zinc finger protein 738)
- Zfp78 (zinc finger protein 78)
- Zfp850 (zinc finger protein 850)
- Zfp953 (zinc finger protein 953)
- Zfp974 (zinc finger protein 974)
- Zmym1 (zinc finger, MYM domain containing 1)
- Zmym4 (zinc finger, MYM-type 4)
- Zmynd12 (zinc finger, MYND domain containing 12)
